Measles morbillivirus: curated Gene Ontology annotations
Source: UniProt-GOA
Evidence codes: IMP mutant phenotype; IPI physical interaction

identical protein binding (molecular function, GO:0042802)
- H (Hemagglutinin glycoprotein): enables, IPI with UniProtKB:A0SNV4 PMID:18003910

symbiont-mediated induction of syncytium formation (biological process, GO:0060141)
- Q83639 (Hemagglutinin glycoprotein): involved in, IMP PMID:18287234
